microRNA set: PARP11
Species: Homo sapiens
Database: miEAA, miRTarBase mature

microRNAs (39):
hsa-miR-4510 hsa-miR-374a-3p hsa-miR-302f hsa-miR-7106-5p hsa-miR-4779 hsa-miR-6134 hsa-miR-6133 hsa-miR-6797-5p hsa-miR-219b-3p hsa-miR-6883-5p hsa-miR-1321 hsa-miR-31-5p hsa-miR-1827 hsa-miR-3689d hsa-miR-132-3p hsa-miR-1247-3p hsa-miR-4709-5p hsa-miR-122-5p hsa-miR-7847-3p hsa-miR-6799-5p hsa-miR-6130 hsa-miR-6127 hsa-miR-212-3p hsa-miR-3123 hsa-miR-149-3p
hsa-miR-136-3p hsa-miR-1249-5p hsa-miR-765 hsa-miR-7-5p hsa-miR-26b-5p hsa-miR-335-5p hsa-miR-4739 hsa-miR-4728-5p hsa-miR-421 hsa-miR-4756-5p hsa-miR-6129 hsa-miR-6851-5p hsa-miR-6785-5p hsa-miR-6880-5p
